Organism: Homo sapiens
Source: miEAA, miRTarBase mature

microRNAs (30):
hsa-miR-498-5p, hsa-miR-4701-5p, hsa-miR-4772-3p, hsa-miR-6879-3p, hsa-miR-1281, hsa-miR-6787-3p, hsa-miR-6736-3p, hsa-miR-3135b, hsa-miR-500b-3p, hsa-miR-6807-5p, hsa-miR-215-3p, hsa-miR-4430, hsa-miR-143-5p, hsa-miR-6812-3p, hsa-miR-3652, hsa-miR-122-5p, hsa-miR-6828-3p, hsa-miR-192-5p, hsa-miR-6890-3p, hsa-miR-4695-3p, hsa-miR-6778-3p, hsa-miR-6773-3p, hsa-miR-4485-5p, hsa-miR-6728-3p, hsa-miR-1914-5p,
hsa-miR-6748-3p, hsa-miR-767-3p, hsa-miR-1304-3p, hsa-miR-504-3p, hsa-miR-1228-3p

microRNA set: ZNF320
